microRNA set: GO0005891 voltage gated calcium channel complex
Species: Homo sapiens
Database: miEAA, miRWalk GO mature

microRNAs (20):
- hsa-let-7b-5p
- hsa-let-7c-5p
- hsa-let-7d-5p
- hsa-miR-1-3p
- hsa-miR-128-3p
- hsa-miR-133a-3p
- hsa-miR-148b-3p
- hsa-miR-16-5p
- hsa-miR-186-5p
- hsa-miR-192-5p
- hsa-miR-196b-5p
- hsa-miR-23b-3p
- hsa-miR-26b-5p
- hsa-miR-324-3p
- hsa-miR-335-5p
- hsa-miR-377-3p
- hsa-miR-484
- hsa-miR-652-3p
- hsa-miR-92b-5p
- hsa-miR-99a-5p
